ZNF30 (zinc finger protein 30)
Homo sapiens, ChEA3 tissue library, heart

Content: genes co-expressed with the factor in samples of this tissue

Co-expressed genes (300):
ZNF582 BTC RP11-57K17.1 RP11-603J24.7 OR2J2 CTD-2290P7.1 CYP2F1 GPR26 HAVCR1 PUS7 CLEC7A ZNF528 INTS4 ORC6 CH17-64J14.4 RAD51D ZNF646 RHOT1 EIF2AK4 ASB6 ARNT2 SLC15A2 AP5S1 PGBD4 LCP1
CELP ATP9B GABRB3 DNAH2 CLDN4 RPS6KB1 AACS CEP68 KLHL42 MPST SRRT FADS3 CARM1 PSMA2 SEL1L LETM1 AC024560.3 ZNF766 TRMT44 FYCO1 SPTB LRRK1 COL12A1 FCGR2A BICC1
MTND4P3 OR10H2 VN1R69P IFNA7 RP11-139G7.1 RP11-19P22.6 RP11-266E8.2 TRAPPC2P5 RP11-419C5.3 RPL29P29 CYP4F9P RP11-143E21.1 RP11-22K10.1 RP11-521P1.1 RP11-585K6.2 RP11-688D15.1 RP11-715L17.1 RP13-483F6.2 AC007115.3 AC062016.1 ATP6V0E1P4 CTD-2014N11.3 CTD-2206N4.1 DEFB107A IGLJ7
OR2AS1P OR51F5P OR52E1 RAB28P4 RP11-200A13.3 RP11-309H21.4 RP11-341A22.1 RP11-463M14.1 RP11-554L12.3 RP11-654F3.1 TRAV7 WARS2P1 AC053503.2 AGGF1P5 DDX43P2 GLUD1P5 GS1-54N10.1 PABPC1P12 RP1-321E8.4 RP11-453N3.1 AC130464.1 AL353997.11 ARL5AP1 CLUHP2 KRTAP19-2
OR2AH1P OR5BB1P RBMY1A3P RP11-432M8.16 RP11-436P7.1 RP11-510D21.2 SAGE3P USP24P1 AB019438.66 ABC12-47043100G14.2 ABC8-43014700C16.1 ABC9-43961700F1.1 ABHD17AP7 AC004386.3 AC005040.3 AC005042.1 AC005176.3 AC005626.3 AC005794.1 AC006070.12 AC006133.3 AC006335.10 AC006445.1 AC006499.9 AC007064.29
AC007136.1 AC007322.3 AC007322.5 AC007967.2 AC008622.1 AC008641.1 AC008746.10 AC008984.5 AC008984.6 AC009121.1 AC009237.13 LINC03052 AC009237.6 AC009480.4 AC009491.1 AC009518.3 AC009892.2 AC009969.1 AC010086.5 AC010141.1 AC010141.6 AC010141.8 AC010154.2 AC010518.2 AC010518.3
AC011380.1 AC012363.1 AC015818.6 AC016734.1 AC018902.1 AC019185.3 AC022210.1 AC023274.4 AC026449.1 AC037482.2 AC055866.1 AC063956.1 AC063956.2 AC069499.1 AC073130.2 AC078974.2 AC079150.2 AC083939.1 AC087651.1 AC090955.5 AC091304.1 AC092580.2 AC092628.3 AC096649.1 AC097463.1
AC097463.2 AC098784.1 AC103563.5 AC104581.1 AC105009.1 AC106883.1 AC107399.1 AC113618.2 AC114755.2 AC114973.1 AC133104.2 AC134915.1 AC135999.2 AC136352.1 AC136616.3 AC137675.1 AC151960.1 ADAM20P2 ADAM20P3 AE000660.21 AF196972.10 AF213884.1 AGPAT5P1 AL031601.4 AL049872.1
AL135842.1 AL138751.1 AL158839.1 AL162426.1 AL356135.1 AP000350.7 AP000350.8 AP000362.1 AP000457.2 AP000648.3 AP000705.6 AP000859.4 AP000860.2 AP000949.1 AP001506.1 AP001888.1 AP006288.1 ARAFP2 ARL2BPP10 ATP5F1EP1 AZU1P1 B4GALNT2P1 BECN1P2 BMP6P1 BPY2
BPY2B BPY2C BRK1P2 BTBD7P2 BTG4P1 C2orf69P3 C2orf69P4 CCND3P2 CDY11P CDY12P CDY13P CDY15P CDY17P CDY1B CDY20P CDY2B CDY8P CEND1P1 CFTRP2 CH17-184J24.2 CH17-184J24.3 CH17-184J24.4 CH17-184J24.5 CH17-220P3.1 CH17-220P3.2
CH17-220P3.3 CH17-223I5.10 CH17-223I5.7 CH17-60O17.4 CH17-60O17.6 CH507-42P11.1 CHEK2P3 CHEK2P5 CIR1P3 CLUHP1 CLUHP11 COL11A2P1 COTL1P2 COX6B1P7 CR759815.1 CR847794.1 CRIP1P1 CRYGGP CST12P CT45A8 CT45A9 CT476828.1 CT476828.10 CT476828.11 CT476828.12
CT476828.13 CT476828.14 CT476828.15 CT476828.16 CT476828.17 CT476828.18 CT476828.19 CT476828.2 CT476828.22 CT476828.23 CT476828.24 CT476828.25 CT476828.3 CT476828.4 CT476828.6 CT476828.7 CT476828.8 CT476828.9 CT47A1 CTB-147N14.7 CTB-23I7.2 CTB-60E11.12 CTB-83J4.3 CTC-258N23.3 CTC-281M20.3
